# PCDHB17P (protocadherin beta 17 pseudogene)

Organism: Homo sapiens
Source: LncTarD

Positively regulated targets (1):
- MELK (maternal embryonic leucine zipper kinase): Breast cancer, ceRNA(miR-145-3p), cell metastasis(+);angiogenesis(+);cell migration(-);cell invasion(-); PMID 34350110
